Gene list: alprazolam CTD 00005358
Species: Homo sapiens
Database: Enrichr library DSigDB
Set type: genes related to a drug: targets, kinase assay hits, perturbation signatures and literature links
Resource: http://tanlab.ucdenver.edu/DSigDB/DSigDBv1.0/

Genes (19):
BRD4 BRD2 PARP1 CYP3A5 HPGD SLC22A2 BRD3 PPIA PBRM1 BRDT CREBBP AR CASP3 CYP3A4 CAPN1 ESR1 NR3C1 CTSB LHB
